GO term: very-long-chain (3R)-3-hydroxyacyl-CoA dehydratase activity
Species: Bos taurus
Database: Gene Ontology annotations
Description: Catalysis of the reaction: a very-long-chain (3R)-3-hydroxyacyl-CoA = H2O + a very-long-chain (2E)-enoyl-CoA. This reaction is the third (dehydration) step of the four-step fatty acid elongation cycle in the endoplasmic reticulum that extends fatty acids of C-16 or longer with an additional 2-C unit.
Identifier: GO:0102158
Synonyms: very-long-chain 3-hydroxyacyl-CoA dehydratase activity
Parent terms: is a (2E)-enoyl-CoA hydratase activity
Aspect: molecular function
Evidence codes: IEA electronic annotation; ISS sequence or structural similarity

Genes annotated directly (4):
- HACD4 (3-hydroxyacyl-CoA dehydratase 4): enables, IEA; ISS
- HACD1 (3-hydroxyacyl-CoA dehydratase 1): enables, IEA
- HACD2 (3-hydroxyacyl-CoA dehydratase 2): enables, IEA; ISS
- HACD3 (3-hydroxyacyl-CoA dehydratase 3): enables, IEA; ISS
